Gene list: Motor Cortex-cluster-LINC00507+ GLRA3+ Layer 2 Glutamatergic Neuron
Species: Homo sapiens
Database: Enrichr library Azimuth 2023
Set type: marker genes of a cell type
Resource: https://azimuth.hubmapconsortium.org/

Genes (9):
DGKB, DMD, ENC1, GLRA3, KIAA1217, LINC00507, LINC01378, MAN1A1, SLIT3
